Organism: Homo sapiens
Source: Gene Ontology annotations
Aspect: biological process
Evidence codes: IDA direct assay; IMP mutant phenotype

Genes annotated directly (2):
- CLU (clusterin): involved in, IMP PMID:15897157
- APOE (apolipoprotein E): involved in, IDA PMID:24154541

GO term: positive regulation of neurofibrillary tangle assembly
Any process that activates or increases the frequency, rate or extent of neurofibrillary tangle assembly.
Identifier: GO:1902998
Synonyms: positive regulation of neurofibrillary tangle formation; up regulation of neurofibrillary tangle assembly; up regulation of neurofibrillary tangle formation; up-regulation of neurofibrillary tangle assembly; up-regulation of neurofibrillary tangle formation; upregulation of neurofibrillary tangle assembly
Parent terms: is a positive regulation of inclusion body assembly; is a regulation of neurofibrillary tangle assembly
Regulates: positively regulates neurofibrillary tangle assembly
